maturation of 5S rRNA (GO:0000481)
Mus musculus, miEAA, GO Annotations indirect mature

microRNAs (2):
- mmu-miR-190a-5p
- mmu-miR-149-5p
